negative regulation of TOR signaling
Danio rerio, ZFIN single-gene phenotypes, by affected structure or process

Any process that stops, prevents, or reduces the frequency, rate or extent of TOR signaling.

Identifier: GO:0032007
Synonyms: down regulation of TOR signaling pathway; down-regulation of TOR signaling pathway; downregulation of TOR signaling pathway; negative regulation of target of rapamycin signaling pathway; negative regulation of target of rapamycin signalling pathway; negative regulation of TOR signaling pathway
Parent terms: is a regulation of TOR signaling; is a negative regulation of intracellular signal transduction
Regulates: negatively regulates TOR signaling
Aspect: biological process

Genes whose perturbation gives this phenotype (2):
- esco2 (establishment of sister chromatid cohesion N-acetyltransferase 2): (increased occurrence) WT + MO1-esco2 ZDB-PUB-131112-2; (increased occurrence) esco2<hi2865Tg/hi2865Tg> ZDB-PUB-131112-2
- tsc2 (TSC complex subunit 2): (disrupted) tsc2<vu242/vu242> (AB) ZDB-PUB-101027-19
